GO term: inositol-polyphosphate 5-phosphatase activity
Species: Caenorhabditis elegans
Database: Gene Ontology annotations
Description: Catalysis of the reactions: D-myo-inositol 1,4,5-trisphosphate + H2O = myo-inositol 1,4-bisphosphate + phosphate, and 1D-myo-inositol 1,3,4,5-tetrakisphosphate + H2O = 1D-myo-inositol 1,3,4-trisphosphate + phosphate.
Identifier: GO:0004445
Parent terms: is a inositol trisphosphate phosphatase activity
Child terms with annotated genes: inositol-1,4,5-trisphosphate 5-phosphatase activity (3); inositol-1,3,4,5-tetrakisphosphate 5-phosphatase activity (1)
Aspect: molecular function
Evidence codes: IBA biological aspect of ancestor; IEA electronic annotation

Genes annotated directly (3):
- C01B10.3 (Endonuclease/exonuclease/phosphatase family protein): enables, IEA; IBA
- ipp-5 (inositol-polyphosphate 5-phosphatase;putative type I inositol 1,4,5-trisphosphate 5-phosphatase): enables, IEA; IBA
- ocrl-1 (Rho-GAP domain-containing protein): enables, IEA

Further genes annotated to more specific terms (2):
- inpp-5K (Inositol polyphosphate 5-phosphatase)
- unc-26 (Synaptojanin)
